Organism: Sus scrofa
Source: Gene Ontology annotations
Aspect: cellular component
Evidence codes: IBA biological aspect of ancestor; IEA electronic annotation

Genes annotated directly (6):
- CDK5RAP2 (CDK5 regulatory subunit associated protein 2): colocalizes with, IEA
- MZT1 (mitotic spindle organizing protein 1): part of, IEA; IBA
- NME7 (NME/NM23 family member 7): part of, IEA
- TUBG2 (tubulin gamma 2): part of, IBA
- TUBGCP5 (tubulin gamma complex component 5): part of, IEA
- TUBGCP6 (tubulin gamma complex component 6): part of, IEA

GO term: gamma-tubulin ring complex
A complex of gamma tubulin and associated proteins thought to be formed by multimerization of gamma-tubulin small complexes. An example of this structure is found in Schizosaccharomyces pombe.
Identifier: GO:0000931
Synonyms: gamma-TuRC
Parent terms: is a gamma-tubulin complex
